microRNA: mmu-miR-466k
Species: Mus musculus
Database: DIANA-TarBase v9

Targets supported by HITS-CLIP (411):
Itih4, Nt5dc3, Mrpl50, Fbxw9, Eif4g2, Rasa1, Snx5, Trib1, Tnrc6b, Rnf220, Fbxo21, Ttll12, Cst3, Ppid, Ptprb, Slc25a51, Tram1, B4galt5, Hook1, Kmt2e, Enpp3, Arhgap1, Ryk, Wdr74, Hmgcs2,
Smarca2, Skp1, Zfp516, Nrp1, Pzp2, Mlxipl, Elac1, Pno1, Wdr48, Mtx1, Cdc42, Zfp362, Ccne1, mt-Nd4, Ptprf, Pdcd4, Ndufa5, Emsy, Map7d1, Plin3, Smad4, Zbed6, Aspdh, Slc25a1, Jak1,
Gsr, Pdp1, Prox1, Castor1, Otud4, Smim20, Prdm2, Nat8f2, Chek2, Sema4g, Aco1, Socs1, Ddx6, Stil, Gm10033, Serpina1c, Hjv, Zmiz1, Slc31a1, Smurf2, Tln1, Mib1, Mat1a, Ctif, Racgap1,
Lap3, Zhx1, Ormdl3, Qprt, Lmnb1, Cpb2, Elovl3, Jarid2, Atp2a2, Pkn2, Cdh5, Agfg1, Ndufv3, Sec14l4, Ube2q1, Gcnt2, Nup62, Pip4p1, Sgta, Clk2, Slc9a1, Lpin2, Sgpp1, Mrpl13, Mst1,
Ddx3x, Elk4, Plscr4, Dnajc5, Isoc2b, Ces3b, Trpm7, Prr13, Rtn3, Hsd3b3, Bnc1, Adhfe1, Zfp91, Pum1, Ssr3, Sin3a, Ttc39c, Arih1, Zfp609, Gm20716, Bag4, Etfa, Capzb, Aldh1a1, Fads6,
Bckdk, Tyk2, Mtrex, Fndc3a, Phka2, Shoc2, Ammecr1l, Ubr2, C8b, Dhcr24, Mpst, Cd1d1, Inppl1, Sec24a, Hspa4, Egfr, Dna2, Aldh4a1, Rnf123, Tom1l1, Nf2, Ep300, Ifrd1, Reep3, 2900026A02Rik,
Per1, Lrrc8c, Agl, Rps5, Stat3, Fech, Cyb5r3, Snap29, Pak2, Eri1, Rab22a, Bckdha, Tmem260, Asah2, Kank2, Cdin1, Arhgef7, Sdha, Gulo, Xbp1, Actr3, Zfp367, Ubap2l, Eif4ebp1, Ptgfrn,
Acly, Sap130, Palb2, Lifr, Ptdss1, Ndufs2, Ppp2r5a, Pan3, Ptch1, Erbb3, Cpeb4, Tmed4, Zfp58, Crot, Ugt1a7c, Aplp2, Plet1, Ubr3, Glul, Pcmtd1, Rabepk, Mcm3, Synrg, Cyp2f2, Btg2,
Fkbp1a, Rgmb, Pgm2, Zfp12, Cdc40, Ndrg2, Ttr, Adnp, Tgfbr2, H13, Insr, Itsn2, Adora2b, Dnmt1, Tkfc, Calm1, Tgfbrap1, Coa4, Dcaf10, Prdm10, Srpra, Serpinb9, Alyref, Fkbp11, Rbms1,
Rbfox2, Iqgap2, H6pd, Tjp1, Trappc10, Rb1, Arl5a, Casp3, Zbtb20, Sfpq, Ddx17, Rab3il1, Clpp, Kyat1, Fgfr4, Fbxo9, Hadh, Stard7, Maf, Ndrg3, Ndufs1, Lcat, Ptprk, Gars1, Steap4,
Gnas, Alkbh7, Kcnq5, Ca5a, Hps3, Gtf2f1, Brd8, Myh9, Apob, Zc3h13, Pcgf3, Tars1, Syde1, Myorg, Psmd4, C9orf72, Zcchc24, Nedd4, Ssb, Trip11, Idh1, Qars1, Zfyve26, Tm9sf3, Bche,
Dnajb12, Nrf1, Tmem63b, Kdm4a, Ppl, Eml4, Ccnt2, Cyp39a1, Ivns1abp, Nalf2, Nacc2, Neb, Dbt, Ifngr2, Gbf1, Eefsec, Bahd1, Cat, Polr3e, Bdh1, Rapgef4, Zfand5, Zfp385b, AU040320, Ppp1r9a,
Zbtb41, Sephs2, Psmc4, Etv6, Cbfb, Pitpna, Acin1, Mical3, Lgals9, Sin3b, Irf4, Pgrmc1, Oxsr1, Hal, Ppargc1a, Ifrd2, Iqsec1, Adgrl2, Scaf11, Phf6, Ppp3cb, Hnf4a, Sgk1, Ggnbp2, Mlh1,
Abcb7, Oat, Cxcl1, Nsd3, Pitpnb, Chd7, Zswim6, Vps25, Jup, Hc, Abcf2, Cavin2, Sel1l, Pxdn, Smchd1, Usp9x, Slc16a2, Cldn2, Map3k5, Tle4, Slc38a2, Hectd3, Ergic1, H3c2, Akap13,
Ces2a, Ccnf, Tkt, Lias, Tpp2, Fn1, Klf6, Kmt2d, Gar1, Dcakd, Acox1, Pten, Trir, Xpo4, Mad2l2, Zfp281, Gstm1, Arhgap29, Ranbp2, Spg11, Arhgdia, Dnajb9, Klf12, Ankrd17, Repin1,
Atg2b, Akap17b, Hspd1, Selenbp2, Cnot6l, Ddx1, Clpb, Ltn1, Atxn2, Flnb, Larp1, Atn1, Prdx3, Trmt10c, Pde4dip, Pou2f1, Tbp, Rapgef2, Usp31, Zbtb48, Taf4, Pafah1b1, F2rl2, Abhd16a, Apoh,
Zbtb34, Arhgap35, Dpyd, Calr, Ubr4, Hpd, Zbtb18, Nfatc3, Fmo1, Capza2, Raf1
